Organism: Homo sapiens
Source: ChEA3 tissue library, brain
Content: genes co-expressed with the factor in samples of this tissue

Co-expressed genes (300):
PARP15, NXNL2, HTN1, CFAP69, AP002962.1, ASTN2, AKR1B15, ZC3H11D, RP11-749H20.3, KCNE4, OPHN1, CAPS2, SHISA9, FRK, LDHAL6CP, FCRL5, TIGD1, ARHGAP15, RDH16, ZNF471, ABCC9, CYSLTR1, POTEC, GADL1, XAF1,
SLFN12L, ACSM2A, HTN3, MIPOL1, AC008072.1, HTRA4, FAM241A, LINC02898, FSIP2, REXO1L1P, CTD-2554C21.2, ORC4, C4BPB, APOL4, RP11-153M7.3, ATP10B, DELEC1, RPAP2, ALPK1, TECRL, CALM2, SFT2D2, KYNU, CLN5, TMEM212,
AL023806.1, EPPIN, ZSCAN30, WDPCP, TRAPPC3L, KLF8, TCAF2, MORC4, CHD9, POU5F2, ERVW-1, ZNF638, INTU, KLRD1, TPH2, SLC22A25, IGFL4, SRSF6, ADAM32, SZT2, CFLAR, OGA, C6orf62, POGZ, ASB3,
TMC2, PHIP, SNTG1, TCF4, ASB4, ABCA9, PUS7L, PPP1R12A, CCDC125, CLK1, SPATA6L, SLC5A1, ZNF292, ANKRD20A19P, DDX5, RP11-484L7.2, LCLAT1, FBXO15, TEX35, TOGARAM2, DPYSL2, FMO5, CDC42BPA, REL, ODF2L,
CCDC169, TMEM182, EIF4E, MCOLN3, ACSM2B, MCTP2, ANKLE1, PCDHA4, RP4-635E18.9, MYLK3, SULT1B1, SPTLC3, EFHC1, TFPI, CLEC4E, ACOT11, RP11-536C10.3, SSBP2, PCMTD1, MRPL42, ETNK1, BLOC1S6, EFCAB6, SOD2, EFCAB3,
UGGT2, CCDC122, EYS, SNRPGP10, GCSAML, SUCLG2P4, PATE4, RP11-455G16.1, REV3L, ZFP3, FAM228B, NOPCHAP1, RASEF, FRYL, POC1B, AEBP2, UBA6, GALR1, DYNAP, SHC4, KCNV1, ZNF736, ARID4A, SLC30A2, ZNF451,
SEPTIN7, ZNF286A, STMN1, PLEKHA5, RP11-568K15.1, PPP6R3, OLA1P3, PPIP5K2, DMTF1, RP1-76C18.1, BAZ2B, KIR3DX1, ABCA6, ANKRD10, CCDC82, MARCKS, BCLAF1, MORF4L1, CPN2, ANKRD36BP2, ADH4, ASPA, WTAP, SLC35F1, NFIA,
CHP2, THUMPD1, AC024560.3, MAB21L3, CTCFL, RIMKLB, HSD17B2, RP11-307A17.2, TTC6, PDS5B, ABO, PPP1CB, CSNK1A1, H3-3B, CCDC30, WSB1, MYORG, TMEM45A, ZNF518B, NEMF, RP11-526A4.1, RP11-453N18.1, CYSLTR2, SOX6, DNAJC10,
AC108938.3, ALG11, NOS1, RP11-203I2.2, ANKRD36C, CEP295, FYB2, SCART1, GGNBP1, POGLUT1, CSPG4P12, KPNA5, THOC2, KMT2E, ATOSA, TBC1D8, GTSF1, DRC3, TMEM33, FOXG1, ATP9B, CLK4, MYOM3, C1orf56, PCMTD2,
PNISR, OR4A14P, CCDC88A, EPM2AIP1, PUM2, SAR1B, B4GALNT2, JMJD1C, ZFX, GNAI3, LHFPL5, ZNF37A, PGBD2, LRRC49, ZMYM2, KANSL1L, PHC3, IQCF3, GSG1, PTEN, CACNB2, ANKRD36B, SETD2, TPRXL, TBC1D8B,
SREK1, OPRM1, SYCP1, FAM171B, RP11-572P18.1, AKAP13, N4BP2L2, VNN3P, CREB5, PDE6A, PTPN4, DCLRE1C, FAM76A, CYB5R4, NPAP1, TP53BP1, GPR137C, GLB1L3, STON2, UGT2A1, MTPAP, KAT6B, RPS4XP5, DDAH1, CAPZA1,
WHAMMP3, BNIP3L, GBP4, POU2AF1, VPS13B, JAKMIP2, ZNF37BP, ZNF518A, CPLANE1, RP11-460G11.2, RB1CC1, SNX13, SLC39A9, SLC14A2, NIBAN3, HELB, RP11-113D6.10, DGKA, NEDD4, SKINT1L, USP34, ANKRD36, GDAP2, RANBP17, SRSF3

Transcription factor: ZNF224 (zinc finger protein 224)
